microRNA set: establishment of protein localization to mitochondrion (GO:0072655)
Species: Homo sapiens
Database: miEAA, GO Annotations indirect mature

microRNAs (90):
- hsa-miR-340-5p
- hsa-miR-6817-3p
- hsa-miR-186-5p
- hsa-miR-6503-3p
- hsa-miR-518c-5p
- hsa-miR-181a-5p
- hsa-miR-365a-3p
- hsa-miR-196b-5p
- hsa-miR-27a-5p
- hsa-miR-326
- hsa-miR-155-5p
- hsa-miR-637
- hsa-miR-708-5p
- hsa-miR-654-3p
- hsa-miR-10a-5p
- hsa-miR-181b-5p
- hsa-miR-30a-5p
- hsa-miR-409-3p
- hsa-miR-495-3p
- hsa-miR-23b-3p
- hsa-miR-143-3p
- hsa-miR-484
- hsa-miR-192-5p
- hsa-miR-19a-3p
- hsa-miR-185-3p
- hsa-miR-149-3p
- hsa-miR-375-3p
- hsa-miR-99a-5p
- hsa-miR-199a-5p
- hsa-miR-188-5p
- hsa-miR-4689
- hsa-miR-422a
- hsa-miR-99b-5p
- hsa-miR-206
- hsa-miR-98-5p
- hsa-miR-1296-5p
- hsa-miR-27a-3p
- hsa-miR-330-5p
- hsa-miR-138-5p
- hsa-miR-34a-5p
- hsa-miR-199a-3p
- hsa-miR-6824-3p
- hsa-miR-93-5p
- hsa-miR-193b-3p
- hsa-miR-4757-3p
- hsa-let-7b-5p
- hsa-miR-4638-3p
- hsa-miR-625-3p
- hsa-miR-3191-5p
- hsa-miR-6873-3p
- hsa-miR-7-5p
- hsa-miR-615-3p
- hsa-miR-100-5p
- hsa-miR-133b
- hsa-miR-7110-3p
- hsa-miR-126-3p
- hsa-miR-302a-3p
- hsa-miR-378h
- hsa-miR-6764-3p
- hsa-miR-10b-5p
- hsa-miR-140-5p
- hsa-miR-365b-3p
- hsa-miR-184
- hsa-miR-378e
- hsa-miR-494-3p
- hsa-miR-26b-5p
- hsa-miR-4742-3p
- hsa-miR-374b-5p
- hsa-miR-125a-5p
- hsa-miR-378c
- hsa-miR-378d
- hsa-miR-302b-3p
- hsa-miR-542-3p
- hsa-miR-24-3p
- hsa-miR-22-3p
- hsa-miR-451a
- hsa-miR-378f
- hsa-miR-6866-3p
- hsa-miR-105-5p
- hsa-miR-302d-3p
- hsa-miR-192-3p
- hsa-miR-125b-5p
- hsa-miR-378i
- hsa-miR-378a-3p
- hsa-miR-378b
- hsa-miR-185-5p
- hsa-miR-27b-3p
- hsa-miR-382-3p
- hsa-miR-302c-3p
- hsa-miR-496
